Chronic Central Serous Chorioretinopathy
Homo sapiens, Harmonizome dataset DisGeNET Gene-Disease Associations

Link: https://www.disgenet.org/browser/0/1/0/C0730314
Set type: disease
Association: gene-disease associations curated from genetic association studies
Measurement: genetic association by data aggregation from genome-wide association and other genetic association studies

Genes (13):
ADAMTS9, C4B, LAMB3, KCNT2, TNFSF14, PLXNA2, NR3C1, NR3C2, TNFRSF10A, ARMS2, RSAD1, CFH, VEGFA
